Transcription factor: ZNF354A (zinc finger protein 354A)
Species: Homo sapiens
Database: ChEA3 tissue library, osteoblast
Content: genes co-expressed with the factor in samples of this tissue

Co-expressed genes (300):
ZNF189, FAM91A1, ZNF561, ZNF419, DNAJB14, DAAM1, RABGGTB, AP5M1, MIA2, ETNK1, ZNF154, ATAD1, DCAF10, ZNF420, ZNF197, TAX1BP1, TRAPPC6B, RAB18, LIG4, ZMYM6, ZNF287, SENP6, FEM1B, SS18, RWDD3,
VCPKMT, REEP3, EOGT, RNF6, GPBP1L1, TMEM167A, CD58, ZNF260, NCKAP1, GORAB, AKTIP, CCDC186, ZMYM5, ADCY10P1, RBM48, PPM1B, TMEM267, CCDC126, ZNF84, ZNF671, POGLUT1, SH3BGRL, CCNT2, ABHD13, ZNF112,
ZNF45, UBXN4, GGNBP2, ZNF134, RANBP17, MAP4K5, C1orf52, ZNF449, ZNF614, NAA30, SS18L1, CAPN7, L3HYPDH, PON2, COG3, KMT5B, SLC37A3, PRPF39, RRN3P1, ZFC3H1, CPEB2, ZNF322, ZNF418, RNF146, CNEP1R1,
ZNF235, CSPP1, CCDC146, CDC16, DLG1, RNF19A, CDC37L1, ZNF18, RHOT1, TRAF5, TBCEL, SUPT20H, AGL, ZNF547, RIT1, EDIL3, ZNF140, DCAF17, PRKAB2, FYTTD1, NDFIP1, BTBD1, SPAST, UNC50, ZFAND5,
EXD2, MFN1, SLC35B3, ATG12, EFR3A, PALLD, ITGAV, ZNF630, GLS, METTL14, ZNF251, UBLCP1, ORMDL1, ZNF641, NCOA3, SARAF, AMMECR1L, GATAD1, TGFB2, RP11-295P9.13, ZNF181, MAP1LC3B, ZNF12, SPIN3, JKAMP,
SCYL2, UBE2D1, NEMF, ZC3H7A, WAC, ZDHHC17, TMEM167B, TRIM13, ZNF569, SH3GLB1, FAN1, HECTD2, VPS54, CDK8, RBM39, MTERF2, ATF2, TRIM4, VCAN, GPR135, RNF103, OAT, ZNF248, TUSC3, PRKACB,
RCOR3, TM9SF3, SHTN1, PGM3, NARS1, SMC5, EBLN2, PNPLA8, RAP1GDS1, ODR4, MAP2K4, SSH1, PLEKHA8, CRK, SLC30A5, B3GALNT1, FBXW11, RABGAP1, POSTN, CDV3, SRSF11, NR2C1, BBS7, ROR1, RP11-456N14.6,
ZNF613, PTP4A1, ZNF10, AASDHPPT, LAMB1, AKAP10, LYSMD3, RAD17, CMTM4, STK38, SACM1L, ZNF461, TIAL1, FZD6, ZSCAN9, VPS37A, ZNF224, HIF1A, DPY19L4, STK38L, IGFBP7, THBS3, RAB5A, ZNF146, NMD3,
CALD1, IFRD1, HERPUD1, TTC13, SERINC1, ZSCAN21, SIKE1, AC068279.3, TNKS2, MSANTD4, CGGBP1, TIGD7, FBXO30, CTD-2331H12.5, UACA, RAB12, MEX3C, WDR26, MYSM1, DCUN1D4, RALGAPB, OSTC, TUBE1, SKIL, ZNF655,
ARMC8, CD164, RC3H2, TTC19, TBC1D29P, RDH14, RBAK, ZNF582, FGFR1OP2, EDEM3, TM2D3, ZBTB11, PSEN1, NLK, CDKN2B, COG5, SERTAD4, CATSPERE, RNF170, RIMOC1, KLHL28, RPS6KB1, CCDC174, VEZT, WASL,
ZNF24, AC109829.1, ITGA11, ATP11B, SEL1L, FHIP2A, FAM219B, CSGALNACT2, CAPZA2, ZKSCAN7, ARL14EP, CUL3, SPRED1, PPP1R15B, RNF217, TM9SF2, ZNF549, NCOA7, ANKRA2, ITFG1, MARCHF7, ZNF226, DMTF1, RBM41, ZNF800,
BMP1, YTHDF3, ZNF211, SEC24B, SCAF11, PPP4R2, PHLDB2, DNAJC10, MYADML2, TRMT13, DNAJB4, ITSN2, ZNF597, ZNF329, OGT, CYP2R1, RTN4, FBXO33, ZNF234, ADO, ME1, FNBP4, ANKRD13C, TSTD2, RP11-561B11.2
